Gene list: speech disorder
Species: Homo sapiens
Database: Harmonizome dataset DISEASES Text-mining Gene-Disease Association Evidence Scores
Description: A communication disorder that involves difficulty with the act of speech production. (Human Disease Ontology, DOID_92)
Set type: disease
Association: gene-disease associations from automated text-mining of biomedical literature
Measurement: association by text-mining

Genes (73):
- FOXP2 (forkhead box P2)
- GOLGA6L2 (golgin A6 family like 2)
- EPGN (epithelial mitogen)
- ZNF280D (zinc finger protein 280D)
- ZRANB3 (zinc finger RANBP2-type containing 3)
- GNPTG (N-acetylglucosamine-1-phosphate transferase subunit gamma)
- NAGPA (N-acetylglucosamine-1-phosphodiester alpha-N-acetylglucosaminidase)
- ATP13A4 (ATPase 13A4)
- FOXP1 (forkhead box P1)
- SMCP (sperm mitochondria associated cysteine rich protein)
- CDH12 (cadherin 12)
- ACOX3 (acyl-CoA oxidase 3, pristanoyl)
- GNPTAB (N-acetylglucosamine-1-phosphate transferase subunits alpha and beta)
- KIAA0319 (KIAA0319)
- DGKB (diacylglycerol kinase beta)
- KCNQ3 (potassium voltage-gated channel subfamily Q member 3)
- ELP4 (elongator acetyltransferase complex subunit 4)
- ATP10A (ATPase phospholipid transporting 10A (putative))
- CNTNAP2 (contactin associated protein 2)
- KCNQ2 (potassium voltage-gated channel subfamily Q member 2)
- CNTNAP1 (contactin associated protein 1)
- HERC2 (HECT and RLD domain containing E3 ubiquitin protein ligase 2)
- RAB3GAP1 (RAB3 GTPase activating protein catalytic subunit 1)
- MBD5 (methyl-CpG binding domain protein 5)
- FANCL (FA complementation group L)
- GABRA5 (gamma-aminobutyric acid type A receptor subunit alpha5)
- POLD1 (DNA polymerase delta 1, catalytic subunit)
- ATP1A3 (ATPase Na+/K+ transporting subunit alpha 3)
- DNAAF4 (dynein axonemal assembly factor 4)
- TCF12 (transcription factor 12)
- HIF3A (hypoxia inducible factor 3 subunit alpha)
- PLEKHG4 (pleckstrin homology and RhoGEF domain containing G4)
- SOX3 (SRY-box transcription factor 3)
- DRD5 (dopamine receptor D5)
- TXNDC9 (thioredoxin domain containing 9)
- APPL1 (adaptor protein, phosphotyrosine interacting with PH domain and leucine zipper 1)
- ROBO1 (roundabout guidance receptor 1)
- SETX (senataxin)
- GABRB3 (gamma-aminobutyric acid type A receptor subunit beta3)
- SRPX2 (sushi repeat containing protein X-linked 2)
- CDKL5 (cyclin dependent kinase like 5)
- MAPT (microtubule associated protein tau)
- SH2B3 (SH2B adaptor protein 3)
- PMM2 (phosphomannomutase 2)
- QDPR (quinoid dihydropteridine reductase)
- OCA2 (OCA2 melanosomal transmembrane protein)
- ATP1A2 (ATPase Na+/K+ transporting subunit alpha 2)
- ITPA (inosine triphosphatase)
- TBX1 (T-box transcription factor 1)
- CBS (cystathionine beta-synthase)
- BCS1L (BCS1 ubiquinol-cytochrome c reductase complex chaperone)
- CABIN1 (calcineurin binding protein 1)
- TRH (thyrotropin releasing hormone)
- PNMA2 (PNMA family member 2)
- UBE3A (ubiquitin protein ligase E3A)
- GAD2 (glutamate decarboxylase 2)
- CP (ceruloplasmin)
- HSD11B2 (hydroxysteroid 11-beta dehydrogenase 2)
- HTR1A (5-hydroxytryptamine receptor 1A)
- CALB1 (calbindin 1)
- SOCS3 (suppressor of cytokine signaling 3)
- ATXN3 (ataxin 3)
- TAP1 (transporter 1, ATP binding cassette subfamily B member)
- POMC (proopiomelanocortin)
- PIK3C2A (phosphatidylinositol-4-phosphate 3-kinase catalytic subunit type 2 alpha)
- MECP2 (methyl-CpG binding protein 2)
- MGP (matrix Gla protein)
- PHGDH (phosphoglycerate dehydrogenase)
- PSEN1 (presenilin 1)
- GFAP (glial fibrillary acidic protein)
- MB (myoglobin)
- AVP (arginine vasopressin)
- SYP (synaptophysin)
